craniofaciocardiohepatic syndrome
Caenorhabditis elegans, Alliance of Genome Resources disease annotations

A syndrome characterized by orofacial clefting, congenital heart disease, tall stature with variable dysmorphic features, gastrointestinal involvement, and developmental delay that has material basis in heterozygous mutation in the AMOTL1 gene on chromosome 11q21.

Identifier: DOID:0070791
Synonyms: CFCHS
Parent terms: is a orofacial cleft; is a autosomal dominant disease; is a congenital heart disease; is a liver disease
Evidence codes: IEA electronic annotation

Associated genes (1):
- F59C12.3 (Angiomotin_C domain-containing protein): implicated via orthology, IEA based on AMOTL1 (Hsa)
